Neuromedin-U receptor 2 (NMUR2)
Therapeutic Target Database, literature-reported target

Gene: NMUR2
Synonyms: TGR1; NMU2R; NMU-R2; G-protein coupled receptor TGR-1; G-protein coupled receptor FM-4
Function: Receptor for the neuromedin-U and neuromedin-S neuropeptides.

Drugs by highest clinical status
Investigative: R-PSOP (antagonist); PMID24999562C6b (agonist)
